Organism: Mus musculus
Source: Gene Ontology annotations
Aspect: cellular component
Evidence codes: IDA direct assay; IEA electronic annotation; ISS sequence or structural similarity; TAS traceable author statement

Genes annotated directly (29):
- Ntn4 (netrin 4): located in, TAS PMID:22159717
- Smoc1 (SPARC related modular calcium binding 1): located in, IDA PMID:12130637
- Colq (collagen like tail subunit of asymmetric acetylcholinesterase): located in, TAS PMID:22159717
- Ush2a (usherin): located in, ISS
- Nid1 (nidogen 1): located in, TAS PMID:22159717
- Vwa2 (von Willebrand factor A domain containing 2): located in, ISS
- Matn2 (matrilin 2): located in, TAS PMID:23962539; IEA
- Ntng2 (netrin G2): located in, TAS PMID:22159717
- Ntn3 (netrin 3): located in, TAS PMID:22159717
- Hmcn2 (hemicentin 2): located in, TAS PMID:36399478; IEA
- Creld1 (cysteine-rich with EGF-like domains 1): located in, IDA PMID:33773996; IEA
- Smoc2 (SPARC related modular calcium binding 2): located in, IDA PMID:18582461
- Ntn5 (netrin 5): located in, TAS PMID:22159717
- Ntng1 (netrin G1): located in, TAS PMID:22159717
- Papln (papilin, proteoglycan-like sulfated glycoprotein): located in, TAS PMID:22159717
- Fras1 (Fraser extracellular matrix complex subunit 1): located in, IDA PMID:32333816; IEA
- Npnt (nephronectin): located in, TAS PMID:22159717
- Sparc (secreted acidic cysteine rich glycoprotein): located in, IDA PMID:12461058; IDA PMID:8567961; IDA PMID:9211833; ISS; 1 more
- Egflam (EGF-like, fibronectin type III and laminin G domains): located in, TAS PMID:36399478; IEA
- Thbs1 (thrombospondin 1): located in, IDA PMID:12461058; IDA PMID:23942617
- Postn (periostin, osteoblast specific factor): located in, IDA PMID:21490918; TAS PMID:36399478; IEA
- Ntn1 (netrin 1): located in, TAS PMID:22159717
- Thbs4 (thrombospondin 4): located in, ISS
- Fbln1 (fibulin 1): located in, IDA PMID:30237579; IEA
- Vwa1 (von Willebrand factor A domain containing 1): located in, IDA PMID:18314316
- Nid2 (nidogen 2): located in, TAS PMID:22159717
- Hmcn1 (hemicentin 1): located in, TAS PMID:36399478; IEA
- Fn1 (fibronectin 1): located in, TAS PMID:36399478
- Nell1 (NEL-like 1): located in, IDA PMID:24335144; IEA

Genes annotated directly: located in, ISS; IEA (5):
Efemp2, Fbln2, Fbn1, Fbn2, Tnc

Genes annotated directly: located in, IEA (41):
- Cilp (cartilage intermediate layer protein, nucleotide pyrophosphohydrolase)
- Bmper (BMP-binding endothelial regulator)
- Igfbp1 (insulin-like growth factor binding protein 1)
- Rspo1 (R-spondin 1)
- Fbln5 (fibulin 5)
- Mmrn2 (multimerin 2)
- Rspo2 (R-spondin 2)
- Gas6 (growth arrest specific 6)
- Pxdn (peroxidasin)
- Igfbpl1 (insulin-like growth factor binding protein-like 1)
- Pcolce2 (procollagen C-endopeptidase enhancer 2)
- Edil3 (EGF-like repeats and discoidin I-like domains 3)
- Aebp1 (AE binding protein 1)
- Megf6 (multiple EGF-like-domains 6)
- Crim1 (cysteine rich transmembrane BMP regulator 1)
- Vtn (vitronectin)
- Igfbp5 (insulin-like growth factor binding protein 5)
- Ltbp4 (latent transforming growth factor beta binding protein 4)
- Tgfbi (transforming growth factor, beta induced)
- Igfbp2 (insulin-like growth factor binding protein 2)
- Slit3 (slit guidance ligand 3)
- Coch (cochlin)
- Ecm1 (extracellular matrix protein 1)
- Matn4 (matrilin 4)
- Igfbp3 (insulin-like growth factor binding protein 3)
- Igfbp7 (insulin-like growth factor binding protein 7)
- Mmrn1 (multimerin 1)
- Fbln7 (fibulin 7)
- Thsd4 (thrombospondin, type I, domain containing 4)
- Igfbp4 (insulin-like growth factor binding protein 4)
- Slit2 (slit guidance ligand 2)
- Fgl2 (fibrinogen-like protein 2)
- Rspo3 (R-spondin 3)
- Cilp2 (cartilage intermediate layer protein 2)
- Ltbp3 (latent transforming growth factor beta binding protein 3)
- Matn3 (matrilin 3)
- Rspo4 (R-spondin 4)
- Oit3 (oncoprotein induced transcript 3)
- Igfbp6 (insulin-like growth factor binding protein 6)
- Efemp1 (epidermal growth factor-containing fibulin-like extracellular matrix protein 1)
- Pcolce (procollagen C-endopeptidase enhancer protein)

Further genes annotated to more specific terms (13):
Lamc2, Lama5, Lamb2, Pmp22, Megf9, Lamb1, Lama1, Lama4, Lama3, Lamb3, Lamc3, Lamc1, Lama2

GO term: non-collagenous component of basement membrane
The non-collagenous compartment of the solid phase in basement membrane ECM, including glycoproteins like laminins or nidogens.
Identifier: GO:0140144
Parent terms: is a external encapsulating structure; part of solid phase of basement membrane
Child terms with annotated genes: laminin network (14)
